Gene list: abnormality of the lower urinary tract
Species: Homo sapiens
Database: Harmonizome dataset GWASdb SNP-Phenotype Associations
Description: An abnormality of the lower urinary tract. (Human Phenotype Ontology, HP_0010936)
Link: http://jjwanglab.org/gwasdb/gwasdb2/gwasdb2/go_trait/HP:0010936
Set type: phenotype
Association: gene-phenotype associations by manual GWAS curation
Measurement: genetic association by data aggregation from genome-wide association and other genetic association studies

Genes (366):
HLA-DRA IL23R STAT4 TSBP1 LPP ATG16L1 NOTCH4 TNXB BLTP1 OTUD3 DGKK ATXN2 ITGAM HLA-DPA1 ERBB3 BAG6 TAP2 MCCD1 CARINH HLA-F-AS1 EHMT2 CLEC16A HLA-DMB C2 NAA25
CD58 NKX2-3 ETS1 CTSH HLA-DQA2 HLA-DQB2 IL13 HLA-DRB4 EVI5 TAGAP ZGPAT CFB TNFRSF1A TRAF1 TNFSF14 AHI1 TNPO3 LACC1 BTNL2 PUS10 TNIP1 HLA-DQA1 TNFAIP3 GSDMB CEP43
MST1 MMEL1 BACH2 GLIS3 ANKRD55 CD86 SIRPG IL2RA HLA-DMA CCR6 CD69 IFIH1 PRKD2 CYP24A1 METTL1 CDSN PSORS1C1 POU5F1 CTLA4 STAT3 CBLB SP140 PTPN2 TNFSF15 TCF19
KIF1B SLC30A7 BANK1 RNF5 BRD2 NCOA5 SPRED2 PPT2 CDKAL1 ZMIZ1 STAT2 LOC100506459 ITLN1 JAZF1 AGAP2 INAVA ATXN2L HORMAD2 SBNO2 DHX16 ICOSLG AGER CD247 TIMMDC1 MALT1
IGF2 CD6 PHRF1 DKKL1 MAPK1 ZNF767P SKAP2 ICOS RNASEL HLA-DPB1 PXK PLEK PVT1 ARHGAP31 CD40 MERTK MPV17L2 CD226 CLECL1 SPATA2 C6orf15 ADAD1 CIMAP1B BATF UBASH3A
IL7R SLC15A2 CTNNA3 LOC100506047 ZFP90 MLANA SLC44A4 IL17REL MACIR FAM107A HLA-F RPS6KB1 KCNMA1 ZBTB46 MANBA SOX5 PRRC2A HSPA1L WHR1 MGAT5 EPS15L1 SKIC2 HCG22 HACE1 PRKRA
SPEF2 LOC100294145 NELFE SAE1 AK5 SUMF1 MSH5 SNHG28 MPHOSPH9 TMEM39A MYNN CLSTN2 SYK ZNF433 PVR ARHGEF10 GRB10 VAV2 KIF21B GPC5 TRIM31 KANK1 MUCL3 CSMD1 NDFIP1
LEKR1 LINC01551 PDZRN4 ASAP1 DNAJB11 RAPGEF5 RELN RPL5 FCRL3 RREB1 NRXN1 MOG EGFL6 ALPK2 C1GALT1 NLRP11 TRIM2 CHST12 PLCL2 CARMIL1 SLC24A3 TIAM1 TOGARAM2 PCSK5 TLL1
AXDND1 MET YWHAG OPCML TG KPNB1 NCKAP5 IL12A LOC100506023 GPR75-ASB3 VTI1A POPDC3 SAMD12 POU2F3 FHIT DDX39B IMMP2L HSDL1 ETV6 CDH18 PCDH7 DYSF DIPK1A ELMO1 ERBB4
PHACTR2 HS6ST3 TRIM10 HDAC9 SDCBP2 NXN TBC1D4 CLDN14 RNF213 PARD3B TNKS SMAD3 EFNA5 APBB1IP MCTP2 CNDP2 GRM7 DGKQ DPPA2 PKIA HEMK1 RBMS3 MAML3 CCHCR1 CYFIP1
NKAIN2 GATC ALDH1A2 EVA1A HSD17B2 CD300A ZNF423 NSD1 CASK COL27A1 SLIT3 NPHS2 DENND1A ERG TGFBR3 LRRC4C PSORS1C2 ANKRD26P3 GRIK1 NRG1 GALNT17 CTNND2 STX8 E2F5 MAGEB10
TNP2 RBFOX1 TRAPPC9 ST6GALNAC3 LOC388210 CACNA2D1 CPVL MUC22 PTCHD1-AS CPE KSR2 ARHGEF12 CADM2 MUC21 SYN3 ZBTB20 CRACD CPNE4 AACS RIN2 BABAM2 ARHGEF3 TRIM26 ASB3 APOM
DNAAF4 A2ML1 PLXNA2 CNTN6 ROBO2 OSBP2 IL6 NCF4 EPHA6 SFSWAP LOC158435 RPS6KA1 ARHGAP17 PPP3CA ZFP69 IL7 RAB3B HNRNPLL RRP1B ALK ARMC9 GFI1 KDM4C AGBL1 TSPAN16
IRAK2 GRIK4 GIMAP1-GIMAP5 DSCAML1 NOL10 TENM4 CENPM AGPAT1 CHODL RSPO2 NPAS3 C1QB SUSD3 DOCK2 SORBS2 CADPS2 FBXO32 USP8 HPGDS DNM3 LRRK1 UNC5B PTGER3 CTNNA2 ICAM3
PDZD2 CDH11 TTYH2 IL12RB2 HAPLN1 COL25A1 PAK5 TAFA1 MXD1 HDGFL3 DIAPH1 CYB5B LOC440600 KLRB1 DSCAM STK39
